positive regulation of growth rate (GO:0040010)
Caenorhabditis elegans, WormEnrichr library Coexpression Predicted GO Biological Process 2018

Set type: genes predicted for the term from their co-expression with genes already linked to it

Genes (200):
aat-5, abts-3, ace-2, acy-3, aex-3, amt-3, apa-2, atgp-1, B0198.3, bar-1, blmp-1, bug-1, C14B9.2, C24A8.6, camt-1, cca-1, ccb-1, cccp-1, cdka-1, ceh-14, ceh-18, cfi-1, cgef-1, cha-1, che-12,
che-3, ckr-2, clip-1, cpna-5, cst-2, daf-3, daf-4, daf-5, daf-8, deb-1, dep-1, dgk-1, dlk-1, dop-1, dop-2, dop-5, dpy-23, dre-1, dyc-1, dyn-1, dys-1, eat-4, eat-6, eef-1A.2, egl-10,
egl-15, egl-19, egl-2, egl-44, egl-8, eps-8, exc-5, exc-7, F10E7.9, F21D12.3, frm-3, gap-1, gar-2, gbb-1, gbb-2, gcy-22, gcy-28, glc-3, gon-1, gpa-7, gpb-1, gpcp-1, grk-2, hda-4, hif-1,
hlb-1, hlh-30, ida-1, jac-1, jnk-1, jph-1, K09E9.4, kcc-2, kin-1, kin-2, klc-2, lad-2, let-756, let-805, lgc-39, lgc-50, lgc-56, lin-14, lin-17, lin-18, lin-2, lin-59, lrch-1, lrk-1, madd-2,
madd-4, madf-9, magi-1, marc-5, mbl-1, mca-3, mec-1, mgl-2, mgl-3, mrp-1, mrp-2, myrf-1, myrf-2, nca-2, ncx-4, nep-2, nhl-1, nkb-1, nlg-1, nlp-14, olrn-1, par-1, pat-2, pde-1, pde-3,
pde-4, pde-6, pdfr-1, plc-1, plx-1, plx-2, pry-1, ptl-1, ptp-3, pxn-2, qui-1, rbc-1, rbf-1, rig-6, rimb-1, rpm-1, rrc-1, saeg-1, sem-4, shn-1, slo-1, slo-2, sma-9, soc-2, spc-1,
sup-37, syd-1, syg-1, T04B8.5, tax-6, tln-1, tmc-1, tom-1, tpa-1, trk-1, trp-2, tub-2, twk-39, ubc-17, unc-10, unc-103, unc-104, unc-13, unc-14, unc-16, unc-18, unc-2, unc-31, unc-33, unc-36,
unc-41, unc-43, unc-44, unc-49, unc-51, unc-53, unc-58, unc-64, unc-68, unc-7, unc-70, unc-73, unc-77, unc-79, unc-80, unc-82, unc-83, unc-9, vab-10, vab-19, zag-1, ZC190.4, zfh-2, zfp-1, zoo-1
